Organism: Macaca mulatta
Source: Gene Ontology annotations
Aspect: biological process
Evidence codes: IBA biological aspect of ancestor

Genes annotated directly (1):
- GPHN (gephyrin): involved in, IBA

GO term: glycine receptor clustering
The receptor clustering process in which glycine receptors are localized to distinct domains in the cell membrane.
Identifier: GO:0072579
Parent terms: is a neurotransmitter-gated ion channel clustering; part of postsynaptic membrane organization
